Disease: spinocerebellar ataxia 34
Species: Mus musculus
Database: Alliance of Genome Resources disease annotations
Description: An autosomal dominant cerebellar ataxia that is characterized by papulosquamous, ichthyosiform plaques at birth and progressive ataxia, dysarthria, nystagmus and hyporeflexia, has material basis in mutation in the ELOVL4 gene.
Identifier: DOID:0050981
Synonyms: erythrokeratodermia - ataxia; erythrokeratodermia with ataxia; Giroux Barbeau syndrome; spinocerebellar ataxia type 34
Parent terms: is a autosomal dominant cerebellar ataxia; is a Genetic Skin Diseases
Evidence codes: IEA electronic annotation

Associated genes (1):
- Elovl4 (ELOVL fatty acid elongase 4): implicated via orthology, IEA based on ELOVL4 (Hsa)
